# regulation of branching involved in salivary gland morphogenesis by mesenchymal-epithelial signaling

Organism: Homo sapiens
Source: Gene Ontology annotations
Aspect: biological process
Evidence codes: IDA direct assay

Any process that modulates the rate, frequency, or extent of branching involved in salivary gland morphogenesis as a result of signals being generated by the mesenchyme and received and interpreted by the salivary gland epithelium.

Genes annotated directly (1):
- HGF (hepatocyte growth factor): acts upstream of or within, IDA PMID:14517989

Identifier: GO:0060665
Synonyms: regulation of branching involved in salivary gland morphogenesis by mesenchymal-epithelial signalling
Parent terms: is a mesenchymal-epithelial cell signaling; is a regulation of branching involved in salivary gland morphogenesis
